Set: midbrain-hindbrain boundary morphogenesis
Species: Danio rerio
Database: FishEnrichr library Phenotype GeneRIF
Set type: genes linked to the term through PubMed papers that mention both

Genes (10):
- ptpro (protein tyrosine phosphatase receptor type O)
- znf219 (zinc finger protein 219)
- brd2a (bromodomain containing 2a)
- ogg1 (8-oxoguanine DNA glycosylase)
- grhl2b (grainyhead like transcription factor 2b)
- znf143b (zinc finger protein 143b)
- myo1b (myosin IB)
- gbx1 (gastrulation brain homeobox 1)
- gbx2 (gastrulation brain homeobox 2)
- 192346
